# hip contracture

Organism: Homo sapiens
Source: Harmonizome dataset HPO Gene-Disease Associations
Set type: phenotype
Association: gene-phenotype associations by mapping disease genes to disease phenotypes
Measurement: association by data aggregation

Permanent fixation of the hip in primary positions, with limited passive or active motion at the hip joint. (Human Phenotype Ontology, HP_0003273)

Genes (16):
BICD2, COL2A1, ESCO2, FBN2, HSPG2, KAT6B, MMP2, MYH3, PTH1R, RNU4ATAC, SLC26A2, SPEG, TNNT1, TPM2, TRPV4, ZBTB20

Link: http://compbio.charite.de/hpoweb/showterm?id=HP:0003273
